2',3'-cyclic GMP-AMP synthase activity
Bos taurus, Gene Ontology annotations

Catalysis of the reaction: ATP + GTP = 2 diphosphate + cyclic G-P(2'-5')A-P(3'-5') (cyclic 2',3' GAMP).

Identifier: GO:0061501
Synonyms: 2',3' cyclic GMP-AMP synthase activity; 2',3' cyclic-GMP-AMP synthase activity; cyclic 2',3' GAMP synthase activity
Parent terms: is a cyclic GMP-AMP synthase activity
Aspect: molecular function
Evidence codes: IBA biological aspect of ancestor; IEA electronic annotation; ISS sequence or structural similarity

Genes annotated directly (1):
- CGAS (cyclic GMP-AMP synthase): enables, IEA; ISS; IBA
